Phenotype: increased retina hemangioma incidence
Species: Mus musculus
Database: Mouse Genome Informatics, Mammalian Phenotype annotations of single-gene genotypes
Description: greater than the expected number of a benign tumor characterized by blood-filled spaces lined by benign endothelial cells in the retina, occurring in a specific population in a given time period
Identifier: MP:0006182
Synonyms: increased retina haemangioma incidence; increased retinal haemangioma incidence; increased retinal hemangioma incidence
Parent terms: is a increased hemangioma incidence; is a increased retina tumor incidence

Genes whose perturbation gives this phenotype (1):
- Ints15 (integrator complex subunit 15): Ints15<em1Takas>/Ints15<em1Takas> PMID:36851842; Ints15<em2Takas>/Ints15<+> PMID:36851842
